Organism: Homo sapiens
Source: Harmonizome dataset GeneRIF Biological Term Annotations
Set type: biological term
Association: gene-biological term associations from literature-supported statements describing functions of genes
Measurement: association by literature curation

Genes (127):
- AGER (advanced glycosylation end-product specific receptor)
- INHBB (inhibin subunit beta B)
- EPO (erythropoietin)
- SHBG (sex hormone binding globulin)
- CHRNA2 (cholinergic receptor nicotinic alpha 2 subunit)
- EDN1 (endothelin 1)
- CYP2A6 (cytochrome P450 family 2 subfamily A member 6)
- CSF2 (colony stimulating factor 2)
- GRK3 (G protein-coupled receptor kinase 3)
- GPA33 (glycoprotein A33)
- C5 (complement C5)
- HMOX1 (heme oxygenase 1)
- TNFRSF8 (TNF receptor superfamily member 8)
- INS (insulin)
- IL10 (interleukin 10)
- ETV6 (ETS variant transcription factor 6)
- TGFBI (transforming growth factor beta induced)
- CCL3 (C-C motif chemokine ligand 3)
- ESR1 (estrogen receptor 1)
- CHRNA5 (cholinergic receptor nicotinic alpha 5 subunit)
- IGF1 (insulin like growth factor 1)
- LEP (leptin)
- TNFRSF1A (TNF receptor superfamily member 1A)
- IL1RN (interleukin 1 receptor antagonist)
- TNFRSF9 (TNF receptor superfamily member 9)
- FLT1 (fms related receptor tyrosine kinase 1)
- PTX3 (pentraxin 3)
- ADIPOQ (adiponectin, C1Q and collagen domain containing)
- PGF (placental growth factor)
- TNFRSF4 (TNF receptor superfamily member 4)
- PAEP (progestagen associated endometrial protein)
- TGFB1 (transforming growth factor beta 1)
- MTF1 (metal regulatory transcription factor 1)
- GPX1 (glutathione peroxidase 1)
- AURKC (aurora kinase C)
- PCSK9 (proprotein convertase subtilisin/kexin type 9)
- ENPP2 (ectonucleotide pyrophosphatase/phosphodiesterase 2)
- RUNX1 (RUNX family transcription factor 1)
- ICAM1 (intercellular adhesion molecule 1)
- SPP1 (secreted phosphoprotein 1)
- SLC6A4 (solute carrier family 6 member 4)
- IGFBP3 (insulin like growth factor binding protein 3)
- FGFR2 (fibroblast growth factor receptor 2)
- ITGA4 (integrin subunit alpha 4)
- MIF (macrophage migration inhibitory factor)
- CD40 (CD40 molecule)
- KCNH1 (potassium voltage-gated channel subfamily H member 1)
- GPX4 (glutathione peroxidase 4)
- ADH1C (alcohol dehydrogenase 1C (class I), gamma polypeptide)
- TGFB3 (transforming growth factor beta 3)
- MMP9 (matrix metallopeptidase 9)
- CLOCK (clock circadian regulator)
- GBA1 (glucosylceramidase beta 1)
- SAA1 (serum amyloid A1)
- PER1 (period circadian regulator 1)
- ALPL (alkaline phosphatase, biomineralization associated)
- AVP (arginine vasopressin)
- KCNJ11 (potassium inwardly rectifying channel subfamily J member 11)
- VEGFA (vascular endothelial growth factor A)
- PDGFRB (platelet derived growth factor receptor beta)
- EGFR (epidermal growth factor receptor)
- SLC6A3 (solute carrier family 6 member 3)
- NPPA (natriuretic peptide A)
- S100B (S100 calcium binding protein B)
- SFTPB (surfactant protein B)
- SELE (selectin E)
- KLF7 (KLF transcription factor 7)
- DTNA (dystrobrevin alpha)
- LMNA (lamin A/C)
- CCN2 (cellular communication network factor 2)
- CFTR (CF transmembrane conductance regulator)
- PTGS2 (prostaglandin-endoperoxide synthase 2)
- GH1 (growth hormone 1)
- HAVCR1 (hepatitis A virus cellular receptor 1)
- XPC (XPC complex subunit, DNA damage recognition and repair factor)
- NPPB (natriuretic peptide B)
- TNF (tumor necrosis factor)
- OPRM1 (opioid receptor mu 1)
- IL18 (interleukin 18)
- CXCL8 (C-X-C motif chemokine ligand 8)
- SFTPC (surfactant protein C)
- SOST (sclerostin)
- NPFFR1 (neuropeptide FF receptor 1)
- IL4 (interleukin 4)
- ANG (angiogenin)
- IL6 (interleukin 6)
- CRP (C-reactive protein)
- APOE (apolipoprotein E)
- CALCA (calcitonin related polypeptide alpha)
- VKORC1 (vitamin K epoxide reductase complex subunit 1)
- VCAM1 (vascular cell adhesion molecule 1)
- IL21 (interleukin 21)
- TLR2 (toll like receptor 2)
- LCN2 (lipocalin 2)
- IGFBP1 (insulin like growth factor binding protein 1)
- TOP2A (DNA topoisomerase II alpha)
- IL1B (interleukin 1 beta)
- CHGA (chromogranin A)
- WT1 (WT1 transcription factor)
- CYP2C9 (cytochrome P450 family 2 subfamily C member 9)
- COPA (coat protein complex I subunit alpha)
- CD80 (CD80 molecule)
- LGR5 (leucine rich repeat containing G protein-coupled receptor 5)
- PMP22 (peripheral myelin protein 22)
- HAMP (hepcidin antimicrobial peptide)
- GHRL (ghrelin and obestatin prepropeptide)
- CD14 (CD14 molecule)
- IL4R (interleukin 4 receptor)
- CKM (creatine kinase, M-type)
- IL23A (interleukin 23 subunit alpha)
- PON1 (paraoxonase 1)
- CD86 (CD86 molecule)
- CCL2 (C-C motif chemokine ligand 2)
- AREG (amphiregulin)
- CAST (calpastatin)
- CYP19A1 (cytochrome P450 family 19 subfamily A member 1)
- HLA-G (major histocompatibility complex, class I, G)
- TPMT (thiopurine S-methyltransferase)
- LCT (lactase)
- F2 (coagulation factor II, thrombin)
- SAA2 (serum amyloid A2)
- COL18A1 (collagen type XVIII alpha 1 chain)
- NR3C1 (nuclear receptor subfamily 3 group C member 1)
- CHRNB3 (cholinergic receptor nicotinic beta 3 subunit)
- PDE4D (phosphodiesterase 4D)
- AMH (anti-Mullerian hormone)
- F2R (coagulation factor II thrombin receptor)

Gene set: day
